GO term: cytoplasmic translation
Species: Saccharomyces cerevisiae S288C
Database: Gene Ontology annotations
Description: The chemical reactions and pathways resulting in the formation of a protein in the cytoplasm. This is a ribosome-mediated process in which the information in messenger RNA (mRNA) is used to specify the sequence of amino acids in the protein.
Identifier: GO:0002181
Parent terms: is a translation
Child terms with annotated genes: cytoplasmic translational elongation (26); cytoplasmic translational initiation (32); cytoplasmic translational termination (4)
Aspect: biological process
Evidence codes: IBA biological aspect of ancestor; IC inferred by curator; IDA direct assay; IEA electronic annotation; IGI genetic interaction; IMP mutant phenotype; IPI physical interaction; ISS sequence or structural similarity; NAS non-traceable author statement; TAS traceable author statement

Genes annotated directly (148):
- ASC1 (40S ribosomal protein RACK1 ASC1): involved in, NAS PMID:15340087
- DOM34 (ribosome dissociation factor DOM34): involved in, IEA
- GIR2 (Gir2p): involved in, IGI with RBG1 PMID:21076151; IGI with SLH1 PMID:21076151; IGI with TMA46 PMID:21076151
- HCR1 (translation initiation factor eIF3 core subunit j): involved in, IPI with RPG1, PRT1 PMID:11179233
- RBG1 (GTP-binding protein RBG1): involved in, IGI with GIR2 PMID:21076151; IGI with RBG2 PMID:21076151; IGI with SLH1 PMID:21076151; IBA
- RBG2 (Rbg2p): involved in, IGI with RBG1 PMID:21076151; IGI with SLH1 PMID:21076151; IBA
- RDN18-1 (18S ribosomal RNA): involved in, IMP PMID:18003936
- RDN18-2 (18S ribosomal RNA): involved in, IMP PMID:18003936
- RDN5-1 (5S ribosomal RNA): involved in, IMP PMID:16047201
- RDN5-2 (5S ribosomal RNA): involved in, IMP PMID:16047201
- RDN5-3 (5S ribosomal RNA): involved in, IMP PMID:16047201
- RDN5-4 (5S ribosomal RNA): involved in, IMP PMID:16047201
- RDN5-5 (5S ribosomal RNA): involved in, IMP PMID:16047201
- RDN5-6 (5S ribosomal RNA): involved in, IMP PMID:16047201
- RDN58-1 (5.8S ribosomal RNA): involved in, TAS PMID:10690410
- RDN58-2 (5.8S ribosomal RNA): involved in, TAS PMID:10690410
- RPL10 (60S ribosomal protein uL16 RPL10): involved in, IC PMID:11983894; NAS PMID:3897837
- RPL11A (60S ribosomal protein uL5 RPL11A): involved in, IC PMID:11983894
- RPL11B (60S ribosomal protein uL5 RPL11B): involved in, IC PMID:11983894
- RPL12A (60S ribosomal protein uL11 RPL12A): involved in, IC PMID:11983894; IEA
- RPL12B (60S ribosomal protein uL11 RPL12B): involved in, IC PMID:11983894; IEA
- RPL13A (60S ribosomal protein eL13 RPL13A): involved in, IC PMID:11983894
- RPL13B (60S ribosomal protein eL13 RPL13B): involved in, IC PMID:11983894
- RPL14A (60S ribosomal protein eL14 RPL14A): involved in, IC PMID:11983894
- RPL14B (60S ribosomal protein eL14 RPL14B): involved in, IC PMID:11983894
- RPL15A (60S ribosomal protein eL15 RPL15A): involved in, IDA PMID:6814480; IBA
- RPL15B (60S ribosomal protein eL15 RPL15B): involved in, IDA PMID:6814480; IBA
- RPL16A (60S ribosomal protein uL13 RPL16A): involved in, IC PMID:11983894
- RPL16B (60S ribosomal protein uL13 RPL16B): involved in, IC PMID:11983894
- RPL17A (60S ribosomal protein uL22 RPL17A): involved in, IDA PMID:18782943; IBA
- RPL17B (60S ribosomal protein uL22 RPL17B): involved in, IDA PMID:18782943; IBA
- RPL18A (60S ribosomal protein eL18 RPL18A): involved in, IC PMID:11983894; IBA
- RPL18B (60S ribosomal protein eL18 RPL18B): involved in, IC PMID:11983894; IBA
- RPL19A (60S ribosomal protein eL19 RPL19A): involved in, IC PMID:11983894; IEA
- RPL19B (60S ribosomal protein eL19 RPL19B): involved in, IC PMID:11983894; IEA
- RPL1A (60S ribosomal protein uL1 RPL1A): involved in, IC PMID:11983894
- RPL1B (60S ribosomal protein uL1 RPL1B): involved in, IC PMID:11983894
- RPL20A (60S ribosomal protein eL20 RPL20A): involved in, IC PMID:23874617; IBA
- RPL20B (60S ribosomal protein eL20 RPL20B): involved in, IC PMID:23874617; IBA
- RPL21A (60S ribosomal protein eL21 RPL21A): involved in, IC PMID:11983894
- RPL21B (60S ribosomal protein eL21 RPL21B): involved in, IC PMID:11983894
- RPL22A (60S ribosomal protein eL22 RPL22A): involved in, IGI with RPL22B PMID:27478489; IDA PMID:6814480; IBA; IEA
- RPL22B (60S ribosomal protein eL22 RPL22B): involved in, IGI with RPL22A PMID:27478489; IDA PMID:6814480; IBA; IEA
- RPL23A (60S ribosomal protein uL14 RPL23A): involved in, IC PMID:11983894
- RPL23B (60S ribosomal protein uL14 RPL23B): involved in, IC PMID:11983894
- RPL25 (60S ribosomal protein uL23 RPL25): involved in, IC PMID:11983894
- RPL26A (60S ribosomal protein uL24 RPL26A): involved in, IDA PMID:18782943; IBA
- RPL26B (60S ribosomal protein uL24 RPL26B): involved in, IDA PMID:18782943; IBA
- RPL27A (60S ribosomal protein eL27 RPL27A): involved in, IC PMID:11983894
- RPL27B (60S ribosomal protein eL27 RPL27B): involved in, IC PMID:23212245
- RPL28 (60S ribosomal protein uL15 RPL28): involved in, IC PMID:22096102; NAS PMID:3897837
- RPL29 (60S ribosomal protein eL29 RPL29): involved in, IDA PMID:18782943; NAS PMID:3897837; IBA
- RPL2A (60S ribosomal protein uL2 RPL2A): involved in, IDA PMID:18782943; IBA
- RPL2B (60S ribosomal protein uL2 RPL2B): involved in, IDA PMID:18782943; IBA
- RPL3 (60S ribosomal protein uL3 RPL3): involved in, NAS PMID:3897837
- RPL30 (60S ribosomal protein eL30 RPL30): involved in, IC PMID:22096102; NAS PMID:3897837
- RPL31A (60S ribosomal protein eL31 RPL31A): involved in, IDA PMID:18782943; IBA
- RPL31B (60S ribosomal protein eL31 RPL31B): involved in, IDA PMID:18782943; IBA
- RPL32 (60S ribosomal protein eL32 RPL32): involved in, IC PMID:11983894; NAS PMID:3897837
- RPL33A (60S ribosomal protein eL33 RPL33A): involved in, IDA PMID:18782943; IBA
- RPL33B (60S ribosomal protein eL33 RPL33B): involved in, IDA PMID:18782943; IBA
- RPL34A (60S ribosomal protein eL34 RPL34A): involved in, IC PMID:23874617
- RPL34B (60S ribosomal protein eL34 RPL34B): involved in, IC PMID:11983894
- RPL35A (60S ribosomal protein uL29 RPL35A): involved in, IC PMID:11983894
- RPL35B (60S ribosomal protein uL29 RPL35B): involved in, IC PMID:11983894
- RPL36A (60S ribosomal protein eL36 RPL36A): involved in, IDA PMID:18782943; IBA
- RPL36B (60S ribosomal protein eL36 RPL36B): involved in, IDA PMID:18782943; IBA
- RPL37A (60S ribosomal protein eL37 RPL37A): involved in, IC PMID:11983894
- RPL37B (60S ribosomal protein eL37 RPL37B): involved in, IC PMID:11983894
- RPL38 (60S ribosomal protein eL38 RPL38): involved in, IC PMID:11983894; NAS PMID:3897837; IBA
- RPL39 (60S ribosomal protein eL39 RPL39): involved in, IC PMID:11983894; NAS PMID:3897837; IBA
- RPL40A (ubiquitin-60S ribosomal protein eL40 RPL40A fusion protein): involved in, IC PMID:22096102
- RPL40B (ubiquitin-60S ribosomal protein eL40 RPL40B fusion protein): involved in, IC PMID:22096102
- RPL41A (60S ribosomal protein eL41 RPL41A): involved in, IDA PMID:18782943
- RPL41B (60S ribosomal protein eL41 RPL41B): involved in, IDA PMID:18782943
- RPL42A (60S ribosomal protein eL42 RPL42A): involved in, IC PMID:11983894; IBA
- RPL42B (60S ribosomal protein eL42 RPL42B): involved in, IC PMID:11983894; IBA
- RPL43A (60S ribosomal protein eL43 RPL43A): involved in, IC PMID:11983894
- RPL43B (60S ribosomal protein eL43 RPL43B): involved in, IC PMID:11983894
- RPL4A (60S ribosomal protein uL4 RPL4A): involved in, IC PMID:11983894
- RPL4B (60S ribosomal protein uL4 RPL4B): involved in, IC PMID:22096102
- RPL5 (60S ribosomal protein uL18 RPL5): involved in, IC PMID:11983894; NAS PMID:3897837
- RPL6A (60S ribosomal protein eL6 RPL6A): involved in, IDA PMID:18782943; IBA
- RPL6B (60S ribosomal protein eL6 RPL6B): involved in, IDA PMID:18782943; IBA
- RPL7A (60S ribosomal protein uL30 RPL7A): involved in, IDA PMID:18782943
- RPL7B (60S ribosomal protein uL30 RPL7B): involved in, IC PMID:23874617
- RPL8A (60S ribosomal protein eL8 RPL8A): involved in, IC PMID:11983894
- RPL8B (60S ribosomal protein eL8 RPL8B): involved in, IC PMID:11983894
- RPL9A (60S ribosomal protein uL6 RPL9A): involved in, IDA PMID:18782943; IBA
- RPL9B (60S ribosomal protein uL6 RPL9B): involved in, IDA PMID:18782943; IBA
- RPM2 (ribonuclease P): involved in, IMP PMID:11404323
- RPP0 (60S ribosomal protein uL10 RPP0): involved in, NAS PMID:3897837; IMP PMID:8195220; IBA
- RPP1A (ribosomal protein P1 RPP1A): involved in, IGI with RPP1B PMID:1601875; IMP PMID:1601875; IBA; IEA
- RPP1B (ribosomal protein P1 RPP1B): involved in, IGI with RPP1A PMID:1601875; IMP PMID:1601875; IBA; IEA
- RPP2A (ribosomal protein P2 RPP2A): involved in, IGI with RPP2B PMID:1601875; IMP PMID:9559554; IEA
- RPP2B (ribosomal protein P2 RPP2B): involved in, IGI with RPP2A PMID:1601875; IMP PMID:9559554; IEA
- RPS0A (40S ribosomal protein uS2 RPS0A): involved in, IMP PMID:8626693; IMP PMID:9973221; IBA
- RPS0B (40S ribosomal protein uS2 RPS0B): involved in, IMP PMID:8626693; IBA
- RPS10A (40S ribosomal protein eS10 RPS10A): involved in, NAS PMID:9559554
- RPS10B (40S ribosomal protein eS10 RPS10B): involved in, NAS PMID:9559554
- RPS12 (40S ribosomal protein eS12 RPS12): involved in, NAS PMID:15340087
- RPS13 (40S ribosomal protein uS15 RPS13): involved in, NAS PMID:15340087
- RPS14A (40S ribosomal protein uS11 RPS14A): involved in, NAS PMID:9559554
- RPS14B (40S ribosomal protein uS11 RPS14B): involved in, NAS PMID:9559554
- RPS15 (40S ribosomal protein uS19 RPS15): involved in, NAS PMID:15340087; NAS PMID:9559554
- RPS17A (40S ribosomal protein eS17 RPS17A): involved in, NAS PMID:9559554
- RPS17B (40S ribosomal protein eS17 RPS17B): involved in, NAS PMID:9559554
- RPS18A (40S ribosomal protein uS13 RPS18A): involved in, NAS PMID:9559554
- RPS18B (40S ribosomal protein uS13 RPS18B): involved in, NAS PMID:9559554
- RPS1A (40S ribosomal protein eS1 RPS1A): involved in, NAS PMID:9559554
- RPS1B (40S ribosomal protein eS1 RPS1B): involved in, NAS PMID:9559554
- RPS2 (40S ribosomal protein uS5 RPS2): involved in, NAS PMID:15340087
- RPS20 (40S ribosomal protein uS10 RPS20): involved in, NAS PMID:15340087
- RPS22A (40S ribosomal protein uS8 RPS22A): involved in, IC PMID:6814480
- RPS22B (40S ribosomal protein uS8 RPS22B): involved in, IC PMID:6814480
- RPS24A (40S ribosomal protein eS24 RPS24A): involved in, NAS PMID:9559554; IBA
- RPS24B (40S ribosomal protein eS24 RPS24B): involved in, NAS PMID:9559554; IBA
- RPS25A (40S ribosomal protein eS25 RPS25A): involved in, IC PMID:6814480
- RPS25B (40S ribosomal protein eS25 RPS25B): involved in, IC PMID:6814480
- RPS26A (40S ribosomal protein eS26 RPS26A): involved in, NAS PMID:9559554
- RPS26B (40S ribosomal protein eS26 RPS26B): involved in, NAS PMID:9559554
- RPS28B (40S ribosomal protein eS28 RPS28B): involved in, IC PMID:3533916
- RPS29A (40S ribosomal protein uS14 RPS29A): involved in, IC PMID:18782943; IC PMID:6814480; IBA
- RPS29B (40S ribosomal protein uS14 RPS29B): involved in, IC PMID:18782943; IC PMID:6814480; IBA
- RPS3 (40S ribosomal protein uS3 RPS3): involved in, NAS PMID:15340087; IMP PMID:28223523
- RPS30A (40S ribosomal protein eS30 RPS30A): involved in, NAS PMID:9559554
- RPS30B (40S ribosomal protein eS30 RPS30B): involved in, NAS PMID:9559554
- RPS31 (ubiquitin-40S ribosomal protein eS31 RPS31 fusion protein): involved in, NAS PMID:15340087
- RPS4A (40S ribosomal protein eS4 RPS4A): involved in, IC PMID:6814480; IEA
- RPS4B (40S ribosomal protein eS4 RPS4B): involved in, IC PMID:6814480; IEA
- RPS5 (40S ribosomal protein uS7 RPS5): involved in, NAS PMID:15340087
- RPS7A (40S ribosomal protein eS7 RPS7A): involved in, NAS PMID:9559554
- RPS7B (40S ribosomal protein eS7 RPS7B): involved in, NAS PMID:9559554
- SES1 (serine--tRNA ligase SES1): involved in, ISS; IBA
- SLH1 (RNA helicase): involved in, IGI with RBG1 PMID:21076151; IGI with GIR2 PMID:21076151; IGI with RBG2 PMID:21076151; IGI with TMA46 PMID:21076151
- SSA1 (Hsp70 family ATPase SSA1): involved in, IMP PMID:11279042
- SSB1 (Hsp70 family ATPase SSB1): involved in, IMP PMID:1394434; IPI with RPL16A PMID:1394434; IPI with RPL16B PMID:1394434
- SSB2 (Hsp70 family ATPase SSB2): involved in, IMP PMID:1394434; IPI with RPL16A PMID:1394434; IPI with RPL16B PMID:1394434
- SSZ1 (ribosome-associated complex protein SSZ1): involved in, IMP PMID:11929994
- SUP16 (tRNA-Ser): involved in, IC PMID:9023104
- SUP17 (tRNA-Ser): involved in, IC PMID:9023104
- SUP19 (tRNA-Ser): involved in, IC PMID:9023104
- TAE1 (N-terminal protein methyltransferase): involved in, IGI with RPL31A PMID:19055778; IMP PMID:19055778; IBA
- TIF3 (Tif3p): involved in, IMP PMID:8404865
- TMA19 (Tma19p): involved in, IMP PMID:16702403
- TMA46 (translation machinery-associated protein TMA46): involved in, IGI with GIR2 PMID:21076151; IGI with SLH1 PMID:21076151; IBA
- TMA7 (Tma7p): involved in, IMP PMID:16702403
- TRM7 (tRNA methyltransferase TRM7): involved in, IMP PMID:11927565; ISS; IEA

Genes annotated directly: involved in, IBA (6):
- RPL24A (60S ribosomal protein eL24 RPL24A)
- RPL24B (60S ribosomal protein eL24 RPL24B)
- RPS21A (40S ribosomal protein eS21 RPS21A)
- RPS21B (40S ribosomal protein eS21 RPS21B)
- RPS8A (40S ribosomal protein eS8 RPS8A)
- RPS8B (40S ribosomal protein eS8 RPS8B)

Complexes and other annotated entities (2):
- 60S cytosolic large ribosomal subunit: involved in, NAS PMID:3897837
- 40S cytosolic small ribosomal subunit: involved in, NAS PMID:15340087

Further genes annotated to more specific terms (49):
SUI3, NPL4, GCD1, YEF3, TIF34, SUP45, TMA22, HEF3, HEL2, TIF35, RKR1, TIF11, TMA64, GCN1, BUD27, UBC4, RQC2, PRT1, UFD1, TIF1, RPG1, MBF1, RQC1, SUI1, GCD6,
LSO2, CUE3, RQT4, CUE2, HYP2, SUI2, ANB1, CSN9, FUN12, GCN3, CDC48, TIF5, GCD11, GCD7, HBS1, PAT1, VMS1, TIF2, UGA4, YBR062C, NIP1, ITT1, TMA20, GCD2
